# Golgi associated retrograde protein (GARP) complex

Organism: Homo sapiens
Source: HGNC gene groups

References: PMID:21183348, PMID:27243003.

Members (4):
VPS51, VPS52, VPS53, VPS54

Identifier: HGNC group 1424
